GO0060612 adipose tissue development
Mus musculus, miEAA, miRWalk GO mature

microRNAs (16):
- mmu-miR-30e-5p
- mmu-miR-17-5p
- mmu-miR-181a-5p
- mmu-miR-301b-3p
- mmu-miR-26a-5p
- mmu-miR-196a-5p
- mmu-miR-425-5p
- mmu-miR-136-5p
- mmu-miR-19b-3p
- mmu-miR-206-3p
- mmu-miR-15a-5p
- mmu-miR-451a
- mmu-miR-223-3p
- mmu-miR-758-3p
- mmu-miR-340-5p
- mmu-miR-362-5p
